Organism: Homo sapiens
Source: Harmonizome dataset DisGeNET Gene-Disease Associations
Set type: disease
Association: gene-disease associations curated from genetic association studies
Measurement: genetic association by data aggregation from genome-wide association and other genetic association studies

Genes (7):
S100B, CD68, MAPK1, S100A1, CD163, ALK, EPHB2

Gene set: Histiocytic Proliferation
Link: https://www.disgenet.org/browser/0/1/0/C1533022
